# PMC4392212-gutjnl-2013-306620-s9.pdf-4-SMAD4 SMAD4

Organism: Homo sapiens
Source: Enrichr library Rummagene transcription factors
Set type: gene sets mined from supplementary tables of open-access papers
Resource: https://rummagene.com/

Genes (39):
ALG12, APBA2, CAMK4, CDH12, CLCA1, CLCA4, CTH, F8, GPR155, GRID1, KLHL28, LAMA2, LEPR, MAGI2, MBNL1, NCOA4, NEXMIF, NTN4, OR6K2, OR9I1, PLP1, PPEF2, RBM12, RET, S100A4,
SCLT1, SLC25A40, SLC2A14, SLC2A3, SLC35F6, SMC5, SPTA1, SS18, SUCLA2, TM9SF2, TMEM52B, TMEM63A, TRIM59, ZFYVE26

Study: PMC4392212
